microRNA set: Sin3a
Species: Mus musculus
Database: miEAA, TransmiR Transcription factors precursor

microRNAs (515):
mmu-mir-7674, mmu-mir-484, mmu-mir-34a, mmu-mir-7071, mmu-mir-6369, mmu-mir-3076, mmu-mir-669m-2, mmu-mir-12180, mmu-mir-130b, mmu-mir-6953, mmu-mir-7052, mmu-mir-7677, mmu-mir-3473d, mmu-mir-669a-11, mmu-mir-6987, mmu-mir-719, mmu-mir-6994, mmu-mir-148b, mmu-mir-5134, mmu-mir-6399, mmu-mir-467c, mmu-mir-491, mmu-mir-1942, mmu-mir-6901, mmu-mir-1958,
mmu-mir-5620, mmu-mir-21a, mmu-mir-1970b, mmu-mir-8105, mmu-mir-466b-7, mmu-mir-467a-4, mmu-mir-7091, mmu-mir-101c, mmu-mir-7064, mmu-mir-5114, mmu-mir-697, mmu-mir-3535, mmu-mir-3068, mmu-mir-5104, mmu-mir-1947, mmu-mir-139, mmu-mir-6397, mmu-mir-707, mmu-mir-212, mmu-mir-8093, mmu-mir-6964, mmu-mir-15a, mmu-mir-706, mmu-mir-7237, mmu-mir-467e,
mmu-mir-713, mmu-mir-7011, mmu-mir-669m-1, mmu-mir-343, mmu-mir-25, mmu-mir-210, mmu-mir-7053, mmu-mir-466f-1, mmu-mir-297b, mmu-mir-301a, mmu-mir-6960, mmu-mir-698, mmu-mir-8116, mmu-mir-6984, mmu-mir-6924, mmu-mir-466c-3, mmu-mir-7088, mmu-mir-7063, mmu-mir-378a, mmu-mir-6932, mmu-mir-466q, mmu-mir-1927, mmu-mir-7009, mmu-mir-6988, mmu-mir-12196,
mmu-mir-7027, mmu-mir-669l, mmu-mir-6537, mmu-mir-1967, mmu-mir-7034, mmu-mir-669b, mmu-mir-466e, mmu-mir-423, mmu-mir-6973a, mmu-mir-3098, mmu-mir-1b, mmu-mir-32, mmu-mir-101b, mmu-mir-7671, mmu-mir-3089, mmu-mir-24-1, mmu-mir-466o, mmu-mir-6965, mmu-mir-297a-2, mmu-mir-324, mmu-mir-6359, mmu-mir-7020, mmu-mir-5116, mmu-mir-693, mmu-mir-6992,
mmu-mir-12191, mmu-mir-92b, mmu-mir-7046, mmu-mir-6908, mmu-mir-3473e, mmu-mir-6902, mmu-mir-8115, mmu-mir-1970c, mmu-mir-669a-10, mmu-mir-3960, mmu-mir-144, mmu-mir-505, mmu-mir-30c-1, mmu-mir-12185, mmu-mir-7665, mmu-mir-6961, mmu-mir-6913, mmu-mir-467a-1, mmu-mir-669a-1, mmu-mir-7045, mmu-mir-7002, mmu-mir-7001, mmu-mir-3075, mmu-mir-6926, mmu-mir-12193,
mmu-mir-1198, mmu-mir-18a, mmu-mir-7092, mmu-mir-3473g, mmu-mir-6898, mmu-mir-7231, mmu-mir-3064, mmu-mir-7013, mmu-mir-7061, mmu-mir-704, mmu-mir-17, mmu-mir-339, mmu-mir-6905, mmu-mir-466b-3, mmu-mir-146b, mmu-mir-6407, mmu-mir-669c, mmu-mir-7036b, mmu-mir-8118, mmu-mir-466l, mmu-mir-6347, mmu-mir-669a-9, mmu-mir-760, mmu-mir-8094, mmu-mir-466f-2,
mmu-mir-7080, mmu-mir-7a-1, mmu-mir-6541, mmu-mir-7060, mmu-mir-486a, mmu-mir-7683, mmu-mir-140, mmu-mir-7090, mmu-mir-466a, mmu-mir-7675, mmu-mir-6947, mmu-mir-7073, mmu-mir-6985, mmu-mir-467a-2, mmu-mir-669a-5, mmu-mir-1929, mmu-mir-7016, mmu-mir-3086, mmu-mir-5622, mmu-mir-92a-1, mmu-mir-1946b, mmu-mir-7049, mmu-mir-27b, mmu-mir-5104b, mmu-mir-7669,
mmu-mir-1968, mmu-mir-7028, mmu-mir-6980, mmu-mir-6931, mmu-mir-5122, mmu-mir-6930, mmu-mir-103-1, mmu-mir-6956, mmu-mir-7066, mmu-mir-7235, mmu-mir-5125, mmu-mir-6936, mmu-mir-151, mmu-mir-6516, mmu-mir-5619, mmu-mir-185, mmu-mir-6371, mmu-mir-6940, mmu-mir-1938, mmu-mir-449a, mmu-mir-467a-6, mmu-mir-3473c, mmu-mir-466b-4, mmu-mir-1945, mmu-mir-6971,
mmu-mir-6900, mmu-mir-7081, mmu-mir-1943, mmu-mir-7075, mmu-mir-7663, mmu-mir-6970, mmu-mir-7212, mmu-mir-33, mmu-mir-6345, mmu-mir-6942, mmu-mir-3108, mmu-mir-466p, mmu-mir-7038, mmu-mir-326, mmu-mir-678, mmu-mir-466m, mmu-mir-7037, mmu-mir-466h, mmu-mir-331, mmu-mir-3101, mmu-mir-12188, mmu-mir-12186, mmu-mir-8101, mmu-mir-466b-5, mmu-mir-3971,
mmu-mir-6418, mmu-mir-669a-6, mmu-mir-6919, mmu-mir-7068, mmu-mir-3112, mmu-mir-330, mmu-mir-702, mmu-mir-7651, mmu-mir-6939, mmu-mir-7029, mmu-mir-9769, mmu-mir-8090, mmu-mir-8111, mmu-mir-7647, mmu-mir-5627, mmu-mir-5107, mmu-mir-297a-4, mmu-mir-297a-3, mmu-mir-7661, mmu-mir-3087, mmu-mir-1933, mmu-mir-5098, mmu-mir-3103, mmu-mir-6946, mmu-mir-207,
mmu-mir-6244, mmu-mir-12197, mmu-mir-449c, mmu-mir-6934, mmu-mir-26b, mmu-mir-2861, mmu-mir-664, mmu-mir-1960, mmu-mir-7089, mmu-mir-5136, mmu-mir-107, mmu-mir-7682, mmu-mir-467a-9, mmu-mir-467a-7, mmu-mir-466f-3, mmu-mir-12181, mmu-mir-7065, mmu-mir-669a-7, mmu-mir-6904, mmu-mir-466d, mmu-mir-1963, mmu-mir-7653, mmu-mir-6981, mmu-mir-8103, mmu-mir-7082,
mmu-mir-6374, mmu-mir-7021, mmu-mir-6958, mmu-mir-3083b, mmu-mir-1898, mmu-mir-361, mmu-mir-6975, mmu-mir-7040, mmu-mir-3474, mmu-mir-8096, mmu-mir-129-2, mmu-mir-8108, mmu-mir-1951, mmu-mir-1950, mmu-mir-5623, mmu-mir-1843b, mmu-mir-7006, mmu-mir-7646, mmu-mir-6954, mmu-mir-8099-1, mmu-mir-709, mmu-mir-7035, mmu-mir-6769b, mmu-mir-6999, mmu-mir-935,
mmu-mir-1981, mmu-mir-466b-2, mmu-mir-6927, mmu-mir-7087, mmu-mir-23b, mmu-mir-1930, mmu-mir-669a-8, mmu-mir-6974, mmu-mir-467a-10, mmu-mir-7055, mmu-mir-5100, mmu-mir-3569, mmu-mir-692-1, mmu-mir-8098, mmu-mir-466b-6, mmu-mir-669g, mmu-mir-7070, mmu-mir-6991, mmu-mir-6897, mmu-mir-3077, mmu-mir-5625, mmu-mir-6918, mmu-mir-6979, mmu-mir-6916, mmu-mir-6998,
mmu-mir-7026, mmu-mir-467b, mmu-mir-7000, mmu-mir-7019, mmu-mir-6387, mmu-mir-5617, mmu-mir-6911, mmu-mir-7057, mmu-mir-6364, mmu-mir-677, mmu-mir-16-2, mmu-mir-6967-1, mmu-mir-466b-1, mmu-mir-1839, mmu-mir-3109, mmu-mir-1928, mmu-mir-186, mmu-mir-7008, mmu-mir-6409, mmu-mir-6352, mmu-mir-5132, mmu-mir-7069, mmu-mir-132, mmu-mir-7115, mmu-mir-688,
mmu-mir-5621, mmu-mir-5113, mmu-mir-669h, mmu-mir-6921, mmu-mir-12192, mmu-mir-3965, mmu-mir-1934, mmu-mir-6935, mmu-mir-7668, mmu-mir-7656, mmu-mir-6952, mmu-mir-219c, mmu-mir-6955, mmu-mir-1955, mmu-mir-425, mmu-mir-669k, mmu-mir-7687, mmu-mir-6967-2, mmu-mir-7033, mmu-mir-669d-2, mmu-mir-5129, mmu-mir-669p-1, mmu-mir-669f, mmu-mir-7670, mmu-mir-3620,
mmu-mir-1291, mmu-mir-6928, mmu-mir-467d, mmu-mir-6907, mmu-mir-718, mmu-mir-5618, mmu-mir-7116, mmu-mir-128-1, mmu-mir-3082, mmu-mir-1893, mmu-mir-7079, mmu-mir-6376, mmu-mir-669o, mmu-mir-1892, mmu-mir-26a-2, mmu-mir-320, mmu-mir-5133, mmu-mir-16-1, mmu-mir-7672, mmu-mir-7b, mmu-mir-5112, mmu-mir-467a-5, mmu-mir-449b, mmu-mir-7658, mmu-mir-3091,
mmu-mir-1966, mmu-mir-7119, mmu-mir-669d, mmu-mir-669a-2, mmu-mir-9-2, mmu-mir-7083, mmu-mir-12187, mmu-mir-103-2, mmu-mir-3097, mmu-mir-5103, mmu-mir-3473a, mmu-mir-7067, mmu-mir-466b-8, mmu-mir-5710, mmu-mir-466c-1, mmu-mir-3066, mmu-mir-7024, mmu-mir-345, mmu-mir-1964, mmu-mir-5135, mmu-mir-671, mmu-mir-12201, mmu-mir-669a-12, mmu-mir-546, mmu-mir-223,
mmu-mir-686, mmu-mir-669e, mmu-mir-19a, mmu-mir-8095, mmu-mir-12202, mmu-mir-3088, mmu-mir-6417, mmu-mir-191, mmu-mir-669j, mmu-mir-761, mmu-mir-6925, mmu-mir-7012, mmu-mir-872, mmu-mir-3062, mmu-mir-3084-1, mmu-mir-6933, mmu-mir-7236, mmu-mir-6986, mmu-mir-7030, mmu-mir-297c, mmu-mir-7652, mmu-mir-467a-8, mmu-mir-3094, mmu-mir-466g, mmu-mir-7085,
mmu-mir-3058, mmu-mir-3084-2, mmu-mir-3057, mmu-mir-6962, mmu-mir-6236, mmu-mir-3618, mmu-mir-22, mmu-mir-6951, mmu-mir-7084, mmu-mir-142a, mmu-mir-301b, mmu-mir-219a-1, mmu-mir-20a, mmu-mir-669a-3, mmu-mir-1949, mmu-mir-7219, mmu-mir-7650, mmu-mir-7036a, mmu-mir-669p-2, mmu-mir-8102, mmu-mir-3069, mmu-mir-7059, mmu-mir-695, mmu-mir-30e, mmu-mir-6910,
mmu-mir-7054, mmu-mir-7017, mmu-mir-7227, mmu-mir-669i, mmu-mir-8114, mmu-mir-1956, mmu-mir-7660, mmu-mir-6903, mmu-mir-466c-2, mmu-mir-6976, mmu-mir-6929, mmu-mir-6922, mmu-mir-669a-4, mmu-mir-451a, mmu-mir-5615-1, mmu-mir-7042, mmu-mir-6937, mmu-mir-6948, mmu-mir-7003, mmu-mir-6990, mmu-mir-93, mmu-mir-101a, mmu-mir-7074, mmu-mir-7051, mmu-mir-15b,
mmu-mir-6993, mmu-mir-8120, mmu-mir-106b, mmu-mir-6912, mmu-mir-877, mmu-mir-7022, mmu-mir-19b-1, mmu-mir-467a-3, mmu-mir-7578, mmu-mir-1306, mmu-mir-1894, mmu-mir-466n, mmu-mir-762, mmu-mir-8107, mmu-mir-6966
